Organism: Homo sapiens
Source: miEAA, NPInter mature

microRNAs (3):
hsa-miR-382-5p, hsa-miR-665, hsa-miR-1197

microRNA set: NONHSAG035142
